# negative regulation of neutrophil chemotaxis (GO:0090024)

Organism: Mus musculus
Source: miEAA, GO Annotations indirect mature

microRNAs (23):
mmu-miR-466i-5p, mmu-miR-709, mmu-miR-1199-5p, mmu-miR-466k, mmu-miR-466d-5p, mmu-miR-3082-5p, mmu-miR-3065-5p, mmu-miR-290a-5p, mmu-miR-3089-5p, mmu-miR-665-3p, mmu-miR-1195, mmu-miR-466l-5p, mmu-miR-690, mmu-miR-339-5p, mmu-miR-804, mmu-miR-298-5p, mmu-miR-876-5p, mmu-miR-706, mmu-miR-10a-5p, mmu-miR-10b-5p, mmu-miR-292a-5p, mmu-miR-466l-3p, mmu-miR-363-5p
